Organism: Homo sapiens
Source: ChEA3 tissue library, lymphatic
Content: genes co-expressed with the factor in samples of this tissue

Co-expressed genes (300):
EDRF1, DHX57, ZNF778, HLA-L, THUMPD3, TIMM23B, KDM8, SUGT1P3, GTF2IP7, TPTE2P2, ZNF765, RP11-119D9.4, DET1, TRIM17, TMEM231, ORAI3, KIF27, LRRC37B, RP11-495P10.10, RP11-484L7.1, FBXO24, TPTEP1, ENPP7P4, AC008132.13, RP11-504P24.3,
ZNF19, ARK2N, HEATR4, VMA12, ZNF605, TRMT44, CCDC148, TMEM260, MISFA, CREB1, AGAP5, CSNK1G1, LASP1NB, MOCS3, MED6, DLEU1, PDXDC2P, NKAPP1, RP11-252A24.2, HLA-DQB2, GANC, TSSK2, SPTLC1P1, AC093642.5, ERICH6,
ARHGEF38, ZNF773, LCORL, ZNF468, ZNF286B, ZNF718, SLC44A3-AS1, CHRNB2, ZNF761, ZNF701, USP3, RP11-274B21.13, SIAH1, VDAC1P8, RBM12B, PARGP1, ZC3H10, LINC00680, SDHAP1, RP5-1063M23.3, SLX4, ARHGAP11B, CCDC192, BMS1P2, ZSCAN5A,
SUGT1, ZNF845, API5, DNAI4, OGFOD2, CASP8AP2, WDR89, POLR1HASP, RP11-84A14.6, ERCC4, RP11-33B1.1, CHMP1B2P, PEX1, SPDYE5, TMF1, APOBEC3F, RP4-614O4.11, RP1-37E16.12, TAC4, UBE2Q2P1, BRD3OS, BMS1P1, ZNF383, RP11-646I6.3, DCP1A,
SLC71A3P, ZFP90, ZNF345, EEF1DP2, DNAAF4, OSGEPL1, ATG9B, KCTD21, IDI2, RP3-454G6.2, TMEM191C, ARMH4, RBM4B, SMIM8, PZP2P, FER1L5, RP11-295P9.13, ZNF518A, RP11-145E5.5, ZNF596, LINC00674, AC213203.1, RP11-458D21.5, CCDC200, IYD,
RPL23AP34, RP11-308D16.2, SERGEF, RPSAP41, ZNF550, RFX4, GAPDHS, ZNF23, BMS1P4, RRN3P2, FAM86C1P, MRPS31P5, CTD-2311M21.2, STPG4, RP11-1023L17.1, DUSP19, RCN1P2, RP11-467J12.4, GNRHR, RP11-27I1.4, RP11-453E17.3, RP11-15H20.8, RP11-507M3.1, LRRC37BP1, MED27,
CC2D2B, NOS2P3, PFN1P8, SPDYE1, IQCH, MRPS31P4, CCDC180, CH17-472G23.2, RP11-113D6.10, SPOPL, MCHR2, GOLGA8M, RPL23AP53, KCNJ13, AP000304.12, USP49, RP11-795F19.5, RIOX1, CD99P1, RP11-58E21.1, MYOM3, LONP2, ULK4, PARG, FBXW10B,
RP11-343C2.9, AC010980.2, ZNF154, ALG1L2, PDZK1P1, ZNF785, AC096579.13, ANKRD20A5P, BMS1P7, RP11-894J14.5, TRGV1, PIGBOS1, RP1-302G2.5, PPIEL, ANKEF1, KCTD11, ULK4P2, PA2G4P4, AC009120.3, STARD5, HCG22, TAB3, RBBP4P2, SMURF2P1, ADCY10P1,
STK4, RP11-128B16.5, FDPSP7, RP11-141C7.2, CTD-2568A17.1, RP11-43F13.1, GHRL, RFPL3S, AC092835.2, RP11-574E24.3, RP3-465N24.5, KIAA2012, DEFB109B, NBPF1, NBPF5P, NOL12, BEND3P1, SUGT1P2, DCUN1D2, RP11-177B4.1, TSTD3P, SNUPN, PFN1P4, MRLN, RP11-402G3.3,
RP11-505K9.4, CTD-2666L21.1, STXBP4, RP11-402G3.5, ZNF404, CTD-2547E10.6, AC004381.8, MRPL35P3, HSFY2, OBI1, GPR79P, TMC3, RP11-10O17.1, ZC3H6, AC016582.2, CHTOP, TMEM128, EXO5, AC007875.2, TUBA3E, AC005779.2, ANKRD18CP, RP11-343C2.7, C10orf143, AC018804.6,
XX-CR54.1, RP11-111F5.5, PDPK2P, TEX21P, RP1-283E3.4, ESRRAP2, TRPC5OS, CXorf51B, DEFB109D, RP5-937E21.8, METTL6, CTD-2313N18.7, LA16C-306E5.2, SUGT1P1, MBLAC1, JRK, R3HDM2, GS1-259H13.13, RNY4P13, H2BC1, C16orf82, CWF19L1, DPY19L2P2, ZNF519, VPS11,
CST13P, RP11-123K3.4, CROCCP3, TUBA3C, RP11-382B18.5, RP11-262H14.11, PFN1P3, ST3GAL1P1, RP11-303G3.6, RP11-23J9.7, TSSK1B, PPP1R2P1, RP1-274L7.4, MIPEPP3, ENPP7P1, WASHC2EP, AC025335.1, AC068279.3, CHRNA5, PPP1R2B, PAIP2, PRIM2, LRRC37A6P, SLC68A1, XX-FW81066F1.2

Transcription factor: MTERF1 (mitochondrial transcription termination factor 1)
